# regulation of dendritic spine morphogenesis

Organism: Homo sapiens
Source: Gene Ontology annotations
Aspect: biological process
Evidence codes: IBA biological aspect of ancestor; IEA electronic annotation; IGI genetic interaction; IMP mutant phenotype; ISS sequence or structural similarity

Any process that modulates the rate, frequency, or extent of dendritic spine morphogenesis, the process in which the anatomical structures of a dendritic spine are generated and organized. A dendritic spine is a protrusion from a dendrite and a specialized subcellular compartment involved in synaptic transmission.

Genes annotated directly (16):
- LRRK2 (leucine rich repeat kinase 2): involved in, IMP PMID:21168496; ISS (occurs in striatum neuron); IEA
- ARHGAP44 (Rho GTPase activating protein 44): involved in, IBA; IEA
- PPFIA2 (PPFI scaffold protein A2): involved in, IMP PMID:30021165
- EPHA4 (EPH receptor A4): involved in, ISS; IEA
- CFL1 (cofilin 1): involved in, IMP (occurs in hippocampal neuron) PMID:24464040
- SHANK3 (SH3 and multiple ankyrin repeat domains 3): involved in, ISS (occurs in hippocampal neuron) PMID:21795692
- CDK5R1 (cyclin dependent kinase 5 regulatory subunit 1): involved in, ISS; IEA
- CDK5 (cyclin dependent kinase 5): involved in, ISS; IEA
- ARHGAP32 (Rho GTPase activating protein 32): involved in, IBA
- LZTS3 (leucine zipper tumor suppressor family member 3): involved in, ISS; IBA
- ARHGAP33 (Rho GTPase activating protein 33): involved in, IBA
- SRCIN1 (SRC kinase signaling inhibitor 1): involved in, IMP PMID:19146815; IBA
- TANC2 (tetratricopeptide repeat, ankyrin repeat and coiled-coil containing 2): involved in, ISS; IBA
- ARC (activity regulated cytoskeleton associated protein): involved in, ISS (occurs in hippocampal neuron)
- SMAD3 (SMAD family member 3): involved in, IEA
- SIPA1L1 (signal induced proliferation associated 1 like 1): involved in, ISS; IBA

Genes annotated directly: involved in, ISS (5):
- ABI2 (abl interactor 2)
- PDLIM5 (PDZ and LIM domain 5)
- KIF1A (kinesin family member 1A)
- ABI3 (ABI family member 3)
- ZDHHC15 (zDHHC palmitoyltransferase 15)

Complexes and other annotated entities (1):
- Amyloid-beta protein 42 oligomeric complex: involved in, IGI with UniProtKB:Q63053 (occurs in hippocampal neuron) PMID:15537891

Further genes annotated to more specific terms (23):
BAIAP2 CAMK2B CAPRIN1 CAPRIN2 CUX2 DBN1 DHX36 DTNBP1 EEF2K EFNA1 EPHB2 GPRASP3 GRM5 IL1RAPL1 LRP8 MAPRE3 NGEF NLGN1 PAFAH1B1 PTPRD RELN SLC30A1 STAU2

Identifier: GO:0061001
Parent terms: is a regulation of neuron projection development; is a regulation of anatomical structure morphogenesis; is a regulation of postsynapse organization
Regulates: regulates dendritic spine morphogenesis
Child terms with annotated genes: negative regulation of dendritic spine morphogenesis (5); positive regulation of dendritic spine morphogenesis (18)
